Substance Abuse, Intravenous
Homo sapiens, Harmonizome dataset HuGE Navigator Gene-Phenotype Associations

Set type: phenotype
Association: gene-phenotype associations by automated GWAS curation
Measurement: genetic association by text-mining

Genes (26):
TLR3, VDR, HLA-DQB1, CYP27B1, HLA-DRB1, HLA-A, CXCL12, IFNL3, CCL3L1, HLA-B, PPIA, GNB3, CLDN1, CCR5, MBL2, GC, KIR2DL2, KIR2DL3, TRIM5, CCL5, HLA-DQA1, IL18, CCR2, IL12B, HLA-C,
KIR2DS4
